Organism: Homo sapiens
Source: Harmonizome

ATF4, ATF6, XBP1 (PMC3181038__F1; Signaling the unfolded protein response: Three proximal sensors IRE1, PERK, and ATF6 regulate the UPR through their respective signaling cascades (Pathway Figure Optical Character Recognition, ))
AR, GSK3B, LRRK2, PINK1 (PMC2896944__F3; Hsp90 shelters aberrant neuronal proteins (Pathway Figure Optical Character Recognition, ))
LRAT, RPE, RPE65 (PMC3073571__F8; Cone-specific Visual Cycle (Pathway Figure Optical Character Recognition, ))
BAX, CDK4, CDK6, MDM2, MYC (PMC1885790__F3; Diagram illustrating how the Rb and p53 pathways are linked to form a complex tumor suppressor network (Pathway Figure Optical Character Recognition, ))
ATF4, ATF6, PDIA4, TRAF2, XBP1 (PMC2815016__F3; Farnesol induces ER stress and activation of the unfolded protein response (Pathway Figure Optical Character Recognition, ))
CIT, CS, MAL (PMC1456973__F6; Aspartate and aspartate transport in the pathway of prostate citrate production (Pathway Figure Optical Character Recognition, ))
COP1, DDB1, DET1, SUB1 (PMC1307593__F2; A model of phytochrome signal transduction (Pathway Figure Optical Character Recognition, ))
MAFA, OGT, RHD, SRI, TRA, VILL (PMC3205681__F2; Post-translational modifications (PTMs) of transcription factors (Pathway Figure Optical Character Recognition, ))
ATF2, DAO, FANCC, IRF9, SMAD7, STAT1 (PMC2678983__F4; IFN-gamma signaling pathway (Pathway Figure Optical Character Recognition, ))
DAB1, DCX, NDEL1, VLDLR (PMC1998879__F2; Molecular pathway associated with neuronal migration (Pathway Figure Optical Character Recognition, ))
APC, BRAF, CTNNB1, KRAS, SMAD4 (PMC2655983__F3; Simplified version of colorectal-cancer biological pathway in KEGG database for genes with mutation data in COSMIC (Pathway Figure Optical Character Recognition, ))
APC, AXIN1, AXIN2, GSK3B, LRP5, LRP6 (PMC2700405__F1; The canonical Wnt/Beta-catenin signaling pathway (Pathway Figure Optical Character Recognition, ))
RELB, TNF, TRAF3 (PMC3193402__F2; Crosstalk between RANKL- and TNF-induced NFKB signaling in OCs (Pathway Figure Optical Character Recognition, ))
FADD, TRADD, TRAF2 (PMC1904229__F12; Schematic model of Zfra/WOX1 involvement in TNF signaling (Pathway Figure Optical Character Recognition, ))
HDAC6, HSF1, VCP (PMC2975074__F3; Cell stress response: activation of the aggresome pathway, HSPs, and transcriptional response (Pathway Figure Optical Character Recognition, ))
MTOR, MYD88, PTEN, STAT1, TRAF6 (PMC3039708__F2; T cell coinhibition in prostate cancer: new immune evasion pathways and emerging therapeutics (Pathway Figure Optical Character Recognition, ))
FOS, GAL, MIP, PTS (PMC2937518__F4; Overview of predicted carbohydrate uptake and metabolism systems in bifidobacteria (Pathway Figure Optical Character Recognition, ))
CPE, CTSL, PAM (PMC3048839__F10; Schematic representation of IH-induced increase in adrenal medullary NPY by activation of reactive oxygen species (ROS) signaling pathway (Pathway Figure Optical Character Recognition, ))
FADD, SMG1, TNF, TRAF2 (PMC3122057__F8; Proposed schematic of the roles of NIK and SMG1 in sensitive versus resistant cells in response to SMC and TNFA treatment (Pathway Figure Optical Character Recognition, ))
BAD, DEPTOR, MDM2, MTOR, RHEB (PMC2911128__F1; PI3K/Akt/mTOR signaling pathway (Pathway Figure Optical Character Recognition, ))
BMP2, HIF1A, MTOR, NES, STAT3 (PMC2702690__F9; Molecular Mechanisms of HIF-1A Modulation Induced by Oxygen Tension and BMP2 in Glioblastoma Derived Cells (Pathway Figure Optical Character Recognition, ))
APC, PC, TF, TFPI (PMC3033145__F2; Anticoagulant properties of endothelial cells (Pathway Figure Optical Character Recognition, ))
CCL2, CCR2, CXCL1, CXCR2, HDAC2, SLPI (PMC2695202__F2; Emerging anti-inflammatory therapy (Pathway Figure Optical Character Recognition, ))
FBXW7, PML, PTEN, RHEB (PMC2743144__F1; mTORC1 signaling governs hematopoietic stem cell quiescence (Pathway Figure Optical Character Recognition, ))
MTOR, PTEN, RICTOR, SGK1, TSC1, TSC2 (PMC3083967__F5; Key regulators of the mammalian target of rapamycin signaling pathway (Pathway Figure Optical Character Recognition, ))
MLST8, PDK1, RHEB, RICTOR, TSC2 (PMC3192015__F1; Mammalian target of rapamycin, Akt, and phosphatidylinositol 3-kinase signaling (Pathway Figure Optical Character Recognition, ))
AGK, LPA, LPP (PMC2926929__F1; The Effects of EPA, DHA, and Aspirin Ingestion on Plasma Lysophospholipids and Autotaxin (Pathway Figure Optical Character Recognition, ))
BAD, BAX, BID, TRAF2, XIAP (PMC2733936__F1; Targeting the ASK1/MKK4/JNK pathway upstream of mitochondrial prodeath signaling (Pathway Figure Optical Character Recognition, ))
ATM, ATR, CDC25A, CDC25B, CDC25C (PMC2948618__F3; 3rd US-EU Workshop Systems level understanding of DNA damage responses (Pathway Figure Optical Character Recognition, ))
ALK, GIT1, TG (PMC3240703__F2; Glycosylated Synaptomatrix Regulation of Trans-Synaptic Signaling (Pathway Figure Optical Character Recognition, ))

Collection: PFOCR Pathway Figure Associations 2023
